regulation of ATP biosynthetic process
Sus scrofa, Gene Ontology annotations

Any process that modulates the frequency, rate or extent of ATP biosynthetic process.

Identifier: GO:2001169
Synonyms: regulation of ATP anabolism; regulation of ATP biosynthesis; regulation of ATP formation; regulation of ATP synthesis
Parent terms: is a regulation of purine nucleotide biosynthetic process; is a regulation of ATP metabolic process
Regulates: regulates ATP biosynthetic process
Child terms with annotated genes: regulation of mitochondrial ATP synthesis coupled proton transport (4); negative regulation of ATP biosynthetic process (2); positive regulation of ATP biosynthetic process (2)
Aspect: biological process
Evidence codes: IEA electronic annotation

Genes annotated directly (2):
- SPHK2 (sphingosine kinase 2): involved in, IEA
- PID1 (phosphotyrosine interaction domain containing 1): involved in, IEA

Further genes annotated to more specific terms (7):
ANTKMT, DNAJC30, ATPSCKMT, VCP, TREM2, PARP1, ATP5IF1
